PMC7668206-peerj-08-10075-s002.xlsx-D6 Vs D0 Up-Id
Homo sapiens, Enrichr library Rummagene signatures

Study: PMC7668206
Set type: gene sets mined from supplementary tables of open-access papers
Resource: https://rummagene.com/

Labelled up (346):
ACTA2 ADAM12 ADCYAP1R1 ADGRG1 ADGRL2 AFF3 AMPH ANGPT1 ANKRD13B APC2 APLP1 ARHGAP6 ARID3C ARL4C ARNT2 ARRDC4 ASIC1 ASXL3 ATP1A2 ATP6V1B1 BAHCC1 BAIAP2 BCORL1 BMERB1 BOC
BRSK2 BTBD17 BTG2 CACNA1G CACNG4 CADM1 CBX8 CCDC92 CD47 CD82 CDH11 CDH7 CELF3 CELSR2 CFAP92 CLSTN2 CNKSR3 CNTFR COL11A1 COL2A1 COLGALT2 COTL1 CPS1 CRABP1 CRB2
CREB5 CSRNP3 CTNND2 CUEDC1 CXXC4 CYP26B1 DACH1 DCC DCLK2 DCX DENND6B DLL1 DMXL2 DNAH2 DPF3 DPYSL4 DPYSL5 DRAXIN DRP2 DYNC2H1 EBF4 EFCC1 EFNA5 EFNB1 EFNB2
EFNB3 EGR1 EGR2 EGR3 ELAVL3 ELFN1 EPHA7 EPHB1 EPHB2 EYA1 FAM107A FAT4 FBLN7 FGF14 FGF9 FGFBP3 FHL1 FHOD3 FNDC5 FOS FOSB FOXB1 FRMPD3 FZD10 FZD2
FZD3 GALNT16 GAS1 GBX1 GLI3 GNG2 GPR153 GPR173 GREB1 GREB1L GRIK3 GRIN2B GYPC HES5 HOXA1 HOXA2 HOXA3 HOXB1 HOXB2 HOXB3 HOXB4 HOXB9 HS3ST3B1 HYDIN IGDCC3
IGFN1 IGSF11 ILDR2 IRX1 IRX3 IRX5 JAG1 JAM2 KALRN KCNC1 KCNJ6 KCNK10 KHDRBS2 KIRREL2 KLHDC8A LAMP5 LEF1 LFNG LHFPL6 LIX1 LMO3 LMX1B LONRF2 LRIG1 LRP2
LRRC4 LRRC4B LRRC55 LSAMP MAMLD1 MAP1A MAP1B MAP2 MAP2K5 MAP6 MAPK10 MAPK11 MAPK15 MDGA1 ME3 MECOM MEIS1 MEIS2 METRN MEX3B MLLT3 MN1 MYBPC1 MYLK MYO16
NCALD NCAM1 NCAN NCKAP5 NCOA6 NDNF NEFM NELL2 NES NGFR NHLH1 NKAIN4 NKD1 NKX6-1 NLRP1 NNAT NOS1AP NOVA2 NPPC NR2F1 NR2F2 NRCAM NRG1 NRIP1 NRXN3
NTNG2 NTRK2 NTRK3 ONECUT1 ONECUT2 ONECUT3 P2RX3 PAPLN PARD3B PAX2 PAX3 PCBP4 PCDH17 PCDH18 PCDH19 PCDH8 PDE10A PHACTR3 PHC2 PHOX2B PIK3C2B PIK3R3 PKNOX2 PLCH2 PLEKHG1
PLXNA2 PLXNC1 PNCK PNMA2 POU3F2 POU3F3 PPFIA2 PPP1R14C PRDM8 PRMT8 PROX1 PRSS12 PRSS23 PRTG PSD3 PTCH1 PTCHD4 PTN PTPRD PTPRN2 PTX3 PYGO1 RAB36 RAI1 RASSF2
RFX2 RFX4 RGL1 RGMA RGS20 ROBO2 ROBO3 RTL5 S1PR1 SACS SARM1 SCRT2 SCUBE2 SCUBE3 SDK2 SEMA5B SETBP1 SHANK1 SKIDA1 SKOR1 SLC1A2 SLC35F1 SLC6A16 SLC6A9 SLIT1
SLITRK1 SLITRK5 SMAD3 SMOC1 SMPD3 SOBP SORCS3 SOX1 SOX11 SOX21 SOX3 SOX5 SOX9 SP9 SPATA13 SPON1 SRGAP3 SRRM4 ST8SIA1 ST8SIA2 STARD9 STMN2 STMN4 SYBU SYTL4
TAGLN3 TANC2 TENM2 TENM4 TFAP2B TIAM1 TIAM2 TKTL1 TLE4 TMEM132C TMEM169 TMEM47 TNFRSF19 TSHZ1 TSHZ2 TSHZ3 TSPAN11 TSPOAP1 TTC28 TTYH1 TUBA1A UGT2B10 UGT2B11 UGT2B15 UGT2B17
UGT2B28 UGT2B4 UGT2B7 VAX2 VSTM2L VWCE WASF3 WLS WSCD1 ZBTB16 ZC3H12C ZEB1 ZEB2 ZFHX3 ZFHX4 ZIC1 ZNF248 ZNF423 ZNF503 ZNF521 ZNF703
